calcium ion transmembrane import into cytosol
Homo sapiens, Gene Ontology annotations

A process in which a calcium ion is transported from one side of a membrane to the other into the cytosol by means of some agent such as a transporter or pore.

Identifier: GO:0097553
Parent terms: is a calcium ion transmembrane transport
Child terms with annotated genes: release of sequestered calcium ion into cytosol (53); calcium ion transport into cytosol (11); calcium ion import across plasma membrane (24)
Aspect: biological process
Evidence codes: IBA biological aspect of ancestor; IC inferred by curator; IDA direct assay; IEA electronic annotation; IMP mutant phenotype; TAS traceable author statement

Genes annotated directly (10):
- GRIN2C (glutamate ionotropic receptor NMDA type subunit 2C): involved in, IDA PMID:26875626; IEA
- SLC8A1 (solute carrier family 8 member A1): involved in, TAS PMID:19095005
- GRIN2D (glutamate ionotropic receptor NMDA type subunit 2D): involved in, IDA PMID:26875626; IEA
- ATP2B4 (ATPase plasma membrane Ca2+ transporting 4): involved in, IC PMID:8530416
- GRIN2A (glutamate ionotropic receptor NMDA type subunit 2A): involved in, IDA PMID:26875626; IMP PMID:27839871; IEA
- GRIN2B (glutamate ionotropic receptor NMDA type subunit 2B): involved in, IDA PMID:26875626; IMP PMID:27839871; IEA
- GRIN1 (glutamate ionotropic receptor NMDA type subunit 1): involved in, IDA PMID:26875626
- TRPM2 (transient receptor potential cation channel subfamily M member 2): involved in, IMP PMID:19171771; IMP PMID:27068538; IEA
- SELENON (selenoprotein N): involved in, IEA
- TRPA1 (transient receptor potential cation channel subfamily A member 1): involved in, IBA; IEA

Further genes annotated to more specific terms (78):
LCK, ITPR1, ITPR2, CCR7, PLCB3, JPH1, TRPV6, HTR2B, SLC8B1, TMEM38A, TRPM1, PLCH1, XCL1, RYR2, SLC8A3, TMEM38B, F2R, SLC24A4, SLC24A1, PLCE1, CACNA1G, PLCG1, FASLG, PLCG2, PLCB4,
FGF2, GP9, JPH4, TPCN2, FLNA, CCL19, PLCH2, TRPV5, SLC24A2, PLCL1, GP1BB, PLCL2, CACNA1H, CACNA2D1, GP5, DRD2, CCR5, TRPV3, TRPV2, RYR1, GP1BA, JPH2, IBTK, CACNA1C, PLCB1,
CCL3, RYR3, TRDN, CCL21, PTPRC, CACNA1I, LETM1, TMEM65, CHERP, CACNA1E, CACNA1F, TRPV4, HTR2C, HTR2A, ITPR3, TRPV1, CACNA1D, CACNA1S, PLCB2, JPH3, CACNA1B, NOL3, DDIT3, PKD2, CACNB3,
CACNA1A, GHITM, ERO1A
